Organism: Homo sapiens
Source: Enrichr library lncHUB lncRNA Co-Expression
Set type: genes whose expression correlates most with the named gene across public RNA-seq samples
Resource: https://amp.pharm.mssm.edu/lnchub/

Genes (100):
SEPHS2 ERVV-2 ALLC TRIM63 ASAH1 CEMP1 FAM178B MYO5A ST3GAL6 ZNF280A TRIB2 GLB1L SLC10A2 SOX5 AMDHD2 LZTS1 EDNRB TMEM86A OR4X2 MRPL44 F2R FCAMR SLC24A5 IRX6 BTN2A2
ABCB5 BSPH1 DCT SLC45A2 SDCBP HS3ST2 FMN1 HRK ZNF106 GPNMB BBS5 CLCN7 ALX1 CCDC179 TFAP2A SOX10 IGSF11 CTSK ACSM2B UAP1L1 ZNF114 FARP2 GPR143 RGS9BP TSPAN10
MITF CYP7B1 SETDB2 RAB42 SGCD BCAS3 NMRK2 TPP1 WDFY1 CHCHD6 PIR TMED6 FAM167B PFKFB2 MYO10 SLC35F6 TRIM51 SNCA TNFRSF14 ASB9 AP1S2 ANXA5 TYR KRTAP19-1 STX7
PCDH7 MAGEC1 CATSPERG VAT1 PAX3 PLA1A ST6GALNAC2 RENBP MLANA RANBP10 QPRT CAPN3 ERVV-1 MSC HPS5 HMCN1 PRAME ZNF697 MMP17 ELSPBP1 ASB11 ETV5 METTL9 GLIS1 MOK

Set: LINC02303
